lung disease
Homo sapiens, Rat Genome Database disease ontology annotations

A lower respiratory tract disease in which the function of the lungs is adversely affected by narrowing or blockage of the airways resulting in poor air flow, a loss of elasticity in the lungs that produces a decrease in the total volume of air that the lungs are able to hold, and clotting, scarring, or inflammation of the blood vessels that affect the ability of the lungs to take up oxygen and to release carbon dioxide.

Identifier: DOID:850
Synonyms: LUNG DISEASE, NON-SPECIFIC; lung diseases; Pulmonary Disease; pulmonary diseases
Parent terms: is a lower respiratory tract disease
Child terms with annotated genes: immunodeficiency 107 (1); immunodeficiency 131 (1); syndromic microphthalmia 9 (6); respiratory failure (406); pulmonary alveolar microlithiasis (1); pulmonary alveolar proteinosis (15); alveolar echinococcosis (5); paracoccidioidomycosis (15); newborn respiratory distress syndrome (102); alpha 1-antitrypsin deficiency (1); cystic fibrosis (106); cystic echinococcosis (6); acute chest syndrome (7); obstructive lung disease (810); middle lobe syndrome (1); bronchiolitis (87); pulmonary tuberculosis (111); interstitial lung disease (445); lymphangioleiomyomatosis (19); pulmonary plasma cell granuloma (2); scimitar syndrome (7); pneumonia (292); pulmonary artery disease (52); pulmonary hypertension (327); hepatopulmonary syndrome (9); Lung Agenesis (30); Lung Injury (337); Lung Damage, Immunodeficiency and Chromosome Breakage Syndrome (1); Pulmonary Hemorrhage (4); Parasitic Lung Diseases (2); Hemoptysis (1); Pulmonary Atelectasis (4); Lung Neoplasms (7073); Fungal Lung Diseases (62); Congenital Pulmonary Lymphangiectasia (1); CHOPS Syndrome (1); Cystic Disease of Lung (1); 46,XX Sex Reversal with Dysgenesis of Kidneys, Adrenals, and Lungs (1); Bacterial Lung Diseases (165); pulmonary eosinophilia (23); toxocariasis (3)
Further genes annotated only to more specific terms: 7710
Evidence codes: EXP inferred from experiment; IAGP association of genotype and phenotype; IDA direct assay; IEP expression pattern; IMP mutant phenotype; ISO sequence orthology

Genes annotated directly (150):
- CCR2 (C-C motif chemokine receptor 2): IEP PMID:19733456; ISO PMID:17222215; ISO PMID:20152938
- IGF1R (insulin like growth factor 1 receptor): EXP from CTD PMID:20620343
- TLR4 (toll like receptor 4): ISO PMID:15731076; ISO PMID:16286274; ISO PMID:18827744; 3 more
- GSN (gelsolin): ISO PMID:2829631
- ACTR2 (actin related protein 2): IEP PMID:37731513
- SFTPD (surfactant protein D): IDA PMID:17974096; ISO PMID:17616020; ISO PMID:20639460 | disease progression, IEP PMID:20435656
- IL13 (interleukin 13): EXP from CTD PMID:22355542; IEP PMID:20716936; ISO PMID:17404281; 1 more
- AGTR1 (angiotensin II receptor type 1): ISO PMID:20723410
- IRX1 (iroquois homeobox 1): EXP from CTD PMID:21238641
- CTLA4 (cytotoxic T-lymphocyte associated protein 4): ISO PMID:20385880
- IRX5 (iroquois homeobox 5): EXP from CTD PMID:21238641
- MIF (macrophage migration inhibitory factor): IAGP PMID:17585860; IEP PMID:17585860; ISO PMID:16574946; 2 more
- NQO1 (NAD(P)H quinone dehydrogenase 1): susceptibility, IAGP PMID:19017358
- PRKDC (protein kinase, DNA-activated, catalytic subunit): EXP from CTD PMID:17200189
- HMOX1 (heme oxygenase 1): ISO PMID:16309574; ISO PMID:17264168; ISO PMID:19024100; 2 more
- CAMK2B (calcium/calmodulin dependent protein kinase II beta): IAGP from ClinVar
- UCN3 (urocortin 3): EXP from CTD PMID:16855006
- ARID1A (AT-rich interaction domain 1A): IAGP from ClinVar PMID:25741868
- CSF3 (colony stimulating factor 3): IDA PMID:21155037; ISO PMID:9374735
- ADRB2 (adrenoceptor beta 2): EXP from CTD PMID:11436944
- POLR3A (RNA polymerase III subunit A): IAGP from ClinVar PMID:25741868
- KLF2 (KLF transcription factor 2): EXP from CTD PMID:21053160
- ADRA2B (adrenoceptor alpha 2B): EXP from CTD PMID:20729197
- ZFX (zinc finger protein X-linked): IAGP from ClinVar PMID:25741868
- SAMD9 (sterile alpha motif domain containing 9): IAGP from ClinVar; IAGP from ClinVar PMID:25741868
- ADA (adenosine deaminase): ISO PMID:18561952
- CXCR2 (C-X-C motif chemokine receptor 2): ISO PMID:21330942
- GSTO1 (glutathione S-transferase omega 1): EXP from CTD PMID:22293942
- RNASE3 (ribonuclease A family member 3): ISO PMID:25747867
- NKX2-1 (NK2 homeobox 1): EXP from CTD PMID:16863852
- F2RL1 (F2R like trypsin receptor 1): ISO PMID:19766246
- APEX1 (apurinic/apyrimidinic endodeoxyribonuclease 1): ISO PMID:17280489
- IGF2R (insulin like growth factor 2 receptor): EXP from CTD PMID:20620343
- MAGEL2 (MAGE family member L2): IAGP from ClinVar PMID:25473036
- C5 (complement C5): ISO PMID:11292607; ISO PMID:3985125
- IL1A (interleukin 1 alpha): IEP PMID:11917281; ISO PMID:12377989; ISO PMID:12745880
- SPRY2 (sprouty RTK signaling antagonist 2): EXP from CTD PMID:24210189
- IL2 (interleukin 2): IEP PMID:24292748
- CXCL2 (C-X-C motif chemokine ligand 2): ISO PMID:19515386; ISO PMID:19558673; ISO PMID:19794970; 6 more
- IL18 (interleukin 18): IAGP PMID:20522205; IEP PMID:19265174; ISO PMID:19197224; 1 more
- SCGB1A1 (secretoglobin family 1A member 1): EXP from CTD PMID:16052892
- SETD5 (SET domain containing 5): IAGP from ClinVar PMID:25741868
- TNC (tenascin C): ISO PMID:16690978; ISO PMID:20833777
- INSR (insulin receptor): EXP from CTD PMID:20438933
- COPA (coat protein complex I subunit alpha): IAGP from ClinVar PMID:25741868
- VEGFA (vascular endothelial growth factor A): EXP from CTD PMID:23618901
- DSP (desmoplakin): IAGP from ClinVar PMID:25741868
- CYP2E1 (cytochrome P450 family 2 subfamily E member 1): ISO PMID:8667236
- IL9 (interleukin 9): ISO PMID:15632004
- EGR1 (early growth response 1): ISO PMID:12816737; ISO PMID:18356564; ISO PMID:20110555
- HIF1A (hypoxia inducible factor 1 subunit alpha): EXP from CTD PMID:20152896
- ALOX5 (arachidonate 5-lipoxygenase): ISO PMID:15894604; ISO PMID:17118201
- C5AR1 (complement C5a receptor 1): ISO PMID:11292607; ISO PMID:17544263; ISO PMID:21421909
- PTHLH (parathyroid hormone like hormone): EXP from CTD PMID:20857298
- GSTP1 (glutathione S-transferase pi 1): IMP PMID:18962899
- ADGRE5 (adhesion G protein-coupled receptor E5): EXP from CTD PMID:21602193
- CLEC4E (C-type lectin domain family 4 member E): EXP from CTD PMID:21602193
- ADORA1 (adenosine A1 receptor): ISO PMID:18307414; ISO PMID:20729330
- LEP (leptin): ISO PMID:17589942
- KIT (KIT proto-oncogene, receptor tyrosine kinase): EXP from CTD PMID:21471107
- CHD7 (chromodomain helicase DNA binding protein 7): IAGP from ClinVar PMID:18505430
- PTGS2 (prostaglandin-endoperoxide synthase 2): EXP from CTD PMID:19084589
- CHI3L1 (chitinase 3 like 1): ISO PMID:20558631
- NR3C1 (nuclear receptor subfamily 3 group C member 1): ISO PMID:17467318 | disease progression, IAGP PMID:18047640
- SFTPA1 (surfactant protein A1): IAGP PMID:16429424; IEP PMID:9230741; ISO PMID:17616020; 1 more
- CXCL1 (C-X-C motif chemokine ligand 1): ISO PMID:19056659; ISO PMID:19515386; ISO PMID:19558673; 6 more
- DEFB1 (defensin beta 1): disease progression, IEP PMID:15463886 | severity, IAGP PMID:21077791
- GSTT1 (glutathione S-transferase theta 1): IAGP PMID:11477481
- CASP1 (caspase 1): ISO PMID:17278232; ISO PMID:19265174
- BDKRB2 (bradykinin receptor B2): ISO PMID:10702448
- ADORA2A (adenosine A2a receptor): ISO PMID:16484904; ISO PMID:17617618; ISO PMID:19487932
- STRA6 (signaling receptor and transporter of retinol STRA6): EXP from CTD PMID:17273977
- CD14 (CD14 molecule): ISO PMID:15731076; ISO PMID:18235097; ISO PMID:19201771
- IL4R (interleukin 4 receptor): ISO PMID:20861354
- SCNN1B (sodium channel epithelial 1 subunit beta): EXP from CTD PMID:16207733
- CRISPLD2 (cysteine rich secretory protein LCCL domain containing 2): EXP from CTD PMID:21069352
- NOS3 (nitric oxide synthase 3): ISO PMID:20453164; ISO PMID:20497690; ISO PMID:21056587
- ABCA3 (ATP binding cassette subfamily A member 3): IAGP from ClinVar PMID:19220077; IAGP from ClinVar PMID:25741868 | severity, IAGP PMID:24871971
- UPF3B (UPF3B regulator of nonsense mediated mRNA decay): IAGP from ClinVar PMID:16199547
- MUC1 (mucin 1, cell surface associated): IEP PMID:15526815 | severity, IEP PMID:10931429
- PDGFA (platelet derived growth factor subunit A): EXP from CTD PMID:20920717
- DEFB4A (defensin beta 4A): IEP PMID:9843998
- CNTN2 (contactin 2): IEP PMID:24292748
- NFE2L2 (NFE2 like bZIP transcription factor 2): EXP from CTD PMID:39038764; ISO PMID:19176347
- LDHC (lactate dehydrogenase C): EXP from CTD PMID:21602193
- IFNG (interferon gamma): IEP PMID:24292748
- SFTPB (surfactant protein B): EXP from CTD PMID:16863852; IEP PMID:16042774; IEP PMID:16274485; 4 more
- MEFV (MEFV innate immunity regulator, pyrin): IAGP PMID:12746942
- TLR2 (toll like receptor 2): IAGP PMID:18602432; ISO PMID:16286274; ISO PMID:19956717; 1 more
- IGF1 (insulin like growth factor 1): IEP PMID:37731513
- CAT (catalase): IAGP PMID:19897513; ISO PMID:18793622; ISO PMID:19151196; 3 more
- IRX3 (iroquois homeobox 3): EXP from CTD PMID:21238641
- MMP8 (matrix metallopeptidase 8): EXP from CTD PMID:21602193
- IL1B (interleukin 1 beta): ISO PMID:19843795; ISO PMID:19926967; ISO PMID:19941004; 2 more | susceptibility, IAGP PMID:17584583
- FOXA2 (forkhead box A2): EXP from CTD PMID:16863852
- IL6 (interleukin 6): IEP PMID:15547537; ISO PMID:20639460; ISO PMID:20683250; 2 more | severity, ISO PMID:20818231
- BST1 (bone marrow stromal cell antigen 1): EXP from CTD PMID:21602193
- UGP2 (UDP-glucose pyrophosphorylase 2): IAGP from ClinVar PMID:25741868
- ALX4 (ALX homeobox 4): IAGP from ClinVar PMID:19692347
- SFTPC (surfactant protein C): IAGP PMID:11207353; IAGP PMID:16910460; IEP PMID:8569184; 1 more
- NAT2 (N-acetyltransferase 2): IAGP PMID:8961976
- HLA-DPB1 (major histocompatibility complex, class II, DP beta 1): IAGP PMID:21186201
- CCL5 (C-C motif chemokine ligand 5): ISO PMID:17304115
- C3 (complement C3): ISO PMID:21421909
- SOD2 (superoxide dismutase 2): EXP from CTD PMID:8063194
- NOS2 (nitric oxide synthase 2): ISO PMID:11258566; ISO PMID:17324147; ISO PMID:20144956; 2 more
- STING1 (stimulator of interferon response cGAMP interactor 1): IAGP from ClinVar PMID:25741868
- TGFB1 (transforming growth factor beta 1): EXP from CTD PMID:11472967; IAGP PMID:18424453; ISO PMID:19639047; 1 more | severity, IAGP PMID:19466271
- ITGB3 (integrin subunit beta 3): ISO PMID:19272161
- CLEC4D (C-type lectin domain family 4 member D): EXP from CTD PMID:21602193
- CCN2 (cellular communication network factor 2): EXP from CTD PMID:20939759
- EDNRA (endothelin receptor type A): severity, IAGP PMID:20028935
- PLAA (phospholipase A2 activating protein): IAGP from ClinVar PMID:16199547
- CFTR (CF transmembrane conductance regulator): IAGP from ClinVar PMID:10077727; IAGP PMID:16678503; IAGP PMID:7521937 | disease progression, IAGP PMID:19952026 | onset, IAGP PMID:8535440 | severity, IAGP PMID:1381442; IAGP PMID:19843100; IAGP PMID:7539891
- A2M (alpha-2-macroglobulin): EXP from CTD PMID:2475424
- IL18R1 (interleukin 18 receptor 1): IEP PMID:19265174
- INPP5E (inositol polyphosphate-5-phosphatase E): IAGP from ClinVar PMID:15786477
- SCNN1A (sodium channel epithelial 1 subunit alpha): EXP from CTD PMID:15077107
- COL5A2 (collagen type V alpha 2 chain): IEP PMID:37731513
- C3AR1 (complement C3a receptor 1): ISO PMID:17544263; ISO PMID:21421909
- LILRA6 (leukocyte immunoglobulin like receptor A6): ISO from CTD PMID:21602193
- IRX2 (iroquois homeobox 2): EXP from CTD PMID:21238641
- DNAH11 (dynein axonemal heavy chain 11): IAGP from ClinVar PMID:25741868
- MPO (myeloperoxidase): EXP from CTD PMID:23451061; IDA PMID:19483113
- IL33R (interleukin 33 receptor): disease progression, IEP PMID:18794051
- EGFR (epidermal growth factor receptor): ISO PMID:9700116
- TNF (tumor necrosis factor): EXP from CTD PMID:11472967; IEP PMID:9462189; ISO PMID:10455887; 4 more
- ACE (angiotensin I converting enzyme): EXP from CTD PMID:18702808; ISO PMID:19114890; ISO PMID:20004673; 2 more
- RHOB (ras homolog family member B): IAGP from ClinVar PMID:25741868
- ACE2 (angiotensin converting enzyme 2): ISO PMID:20465954
- FAM120AOS (family with sequence similarity 120 member A opposite strand): IAGP from ClinVar
- GPX3 (glutathione peroxidase 3): ISO PMID:16049373
- SERPINE1 (serpin family E member 1): IEP PMID:19855955; IEP PMID:20110652 | severity, IEP PMID:12730079
- TNFRSF13B (TNF receptor superfamily member 13B): IAGP from ClinVar PMID:16007086
- GSTM1 (glutathione S-transferase mu 1): susceptibility, IAGP PMID:15928955
- AFF4 (ALF transcription elongation factor 4): EXP from CTD PMID:25730767
- CYSLTR1 (cysteinyl leukotriene receptor 1): ISO PMID:11325876
- HARS1 (histidyl-tRNA synthetase 1): EXP from CTD PMID:23256773
- CRHR2 (corticotropin releasing hormone receptor 2): EXP from CTD PMID:16855006
- SERPINA1 (serpin family A member 1): EXP from CTD PMID:17659342
- CX3CL1 (C-X3-C motif chemokine ligand 1): ISO PMID:17302066
- IRF1 (interferon regulatory factor 1): ISO PMID:11880315
- VARS2 (valyl-tRNA synthetase 2, mitochondrial): IAGP from ClinVar PMID:25741868
- PTH1R (parathyroid hormone 1 receptor): EXP from CTD PMID:20857298
- CCL2 (C-C motif chemokine ligand 2): ISO PMID:17304115; ISO PMID:19515386
- PDGFRA (platelet derived growth factor receptor alpha): EXP from CTD PMID:20920717
- MMP9 (matrix metallopeptidase 9): IEP PMID:20335295; ISO PMID:18223162; ISO PMID:19494493; 1 more
- IL15 (interleukin 15): IEP PMID:17784951
- PCSK5 (proprotein convertase subtilisin/kexin type 5): EXP from CTD PMID:18519639
- IL10 (interleukin 10): IEP PMID:24292748; ISO PMID:19386070; ISO PMID:20622590; 1 more
